# positive regulation of dendrite development (GO:1900006)

Organism: Mus musculus
Source: miEAA, GO Annotations indirect mature

microRNAs (39):
mmu-miR-3470a, mmu-miR-324-3p, mmu-miR-181a-5p, mmu-miR-5101, mmu-miR-466c-3p, mmu-miR-26a-5p, mmu-miR-24-3p, mmu-miR-377-3p, mmu-miR-344e-3p, mmu-miR-344d-3p, mmu-miR-876-3p, mmu-miR-214-3p, mmu-miR-340-5p, mmu-miR-466b-3p, mmu-miR-590-3p, mmu-miR-141-3p, mmu-miR-30e-5p, mmu-miR-590-5p, mmu-miR-21a-5p, mmu-miR-375-3p, mmu-miR-365-3p, mmu-miR-3067-5p, mmu-miR-669b-5p, mmu-miR-140-5p, mmu-miR-5098,
mmu-miR-466p-3p, mmu-miR-9-5p, mmu-miR-92a-3p, mmu-miR-155-5p, mmu-miR-137-3p, mmu-miR-143-3p, mmu-miR-124-3p, mmu-miR-1906, mmu-miR-129-5p, mmu-miR-410-3p, mmu-miR-297a-5p, mmu-miR-149-5p, mmu-miR-5104, mmu-miR-342-3p
